GO term: 5-amino-6-(5-phosphoribosylamino)uracil reductase activity
Species: Pseudomonas aeruginosa PAO1
Database: Gene Ontology annotations
Description: Catalysis of the reaction: 5-amino-6-(5-phosphoribitylamino)uracil + NADP+ = 5-amino-6-(5-phosphoribosylamino)uracil + H+ + NADPH.
Identifier: GO:0008703
Synonyms: 5-amino-6-(5'-phosphoribosylamino)uracil reductase activity
Parent terms: is a oxidoreductase activity, acting on the CH-OH group of donors, NAD or NADP as acceptor
Aspect: molecular function
Evidence codes: IEA electronic annotation

Genes annotated directly (2):
- PA3469 (hypothetical protein): enables, IEA
- ribD (riboflavin-specific deaminase/reductase): enables, IEA
